GO term: androgen biosynthetic process
Species: Rattus norvegicus
Database: Gene Ontology annotations
Description: The chemical reactions and pathways resulting in the formation of androgens, C19 steroid hormones that can stimulate the development of male sexual characteristics.
Identifier: GO:0006702
Synonyms: androgen anabolism; androgen biosynthesis; androgen formation; androgen synthesis
Parent terms: is a androgen metabolic process; is a hormone biosynthetic process; is a steroid hormone biosynthetic process
Aspect: biological process
Evidence codes: IBA biological aspect of ancestor; IDA direct assay; IEA electronic annotation; ISO sequence orthology; ISS sequence or structural similarity

Genes annotated directly (11):
- Hsd3b1 (hydroxy-delta-5-steroid dehydrogenase, 3 beta- and steroid delta-isomerase 1): involved in, ISO
- Hsd17b3 (hydroxysteroid (17-beta) dehydrogenase 3): involved in, ISO
- Med1 (mediator complex subunit 1): involved in, ISS; IEA; ISO
- Scarb1 (scavenger receptor class B, member 1): involved in, IDA PMID:12746305
- Hsd17b2 (hydroxysteroid (17-beta) dehydrogenase 2): involved in, IDA PMID:8612487; IBA
- Srd5a2 (steroid 5 alpha-reductase 2): acts upstream of or within, ISO | involved in, IDA PMID:12606426; IBA; IEA; ISO
- Rdh16 (retinol dehydrogenase 16): involved in, IDA PMID:28552457
- Hsd3b2 (hydroxy-delta-5-steroid dehydrogenase, 3 beta- and steroid delta-isomerase 2): involved in, IDA PMID:1985917; ISO
- Srd5a1 (steroid 5 alpha-reductase 1): acts upstream of or within, ISO | involved in, IDA PMID:12606426; IBA; IEA; ISO
- Cyp17a1 (cytochrome P450, family 17, subfamily a, polypeptide 1): involved in, ISO
- Hsd17b12 (hydroxysteroid (17-beta) dehydrogenase 12): involved in, IEA; ISO
